Organism: Homo sapiens
Source: DIANA-TarBase v9

Targets supported by Chimeric fragments (14):
ALDOA, ANKRD52, SRP68, RNF40, UBE2R2, MLEC, ZNF367, KLHL15, PROSER3, MT-ND4, DAZAP1, ZNF503, RELA, FAM199X

Targets supported by Chimeric fragments, HITS-CLIP (1):
- DDAH1 (dimethylarginine dimethylaminohydrolase 1)

Targets supported by Chimeric fragments, PAR-CLIP (1):
BTG2

Targets supported by HITS-CLIP (250):
ACTN1, ADGRB3, AGBL5, AHI1, AKAP10, AKAP11, AKAP12, AKAP9, AMMECR1L, ANKHD1, ANKHD1-EIF4EBP3, ANKRD17, ANKRD34B, ANKRD62, ANPEP, AP2B1, APC, ARHGAP35, ARIH1, ARMCX2, ASAP3, ASH1L, ATM, ATP1A1, ATP1A3,
ATP5F1A, BMPR2, BRINP1, BRK1, CACHD1, CACUL1, CAMK1D, CAPZA2, CASK, CAT, CCDC88A, CDC14B, CDC40, CDH2, CLPX, CNOT6L, CNTFR, CNTN1, CRIM1, CRLF3, CRTC1, CSDE1, CUZD1, CYFIP1, DCP1B,
DDOST, DLG2, DMTN, DNAJA2, DNAJC6, DPYSL2, DPYSL3, DYNC1LI2, EGLN2, EIF2S3, EIF4G2, EIF4G3, ELAVL2, ELAVL3, ELMOD2, ELP2, EML4, ENPP4, ENSG00000241489, ENSG00000264058, ENSG00000285253, EPHA4, EPHB4, FAM24B-CUZD1, FAT1,
FBH1, FBXO3, FBXO41, FBXO42, FBXO9, FN1, FOXK2, GBF1, GCC2, GFAP, GFM1, GHITM, GNB1, GPATCH8, GPRC5B, HACD2, HEATR5A, HINFP, HSPA4L, IDS, INO80, INTS8, KAT6B, KCNA3, KCNH8,
KCNQ5, KIAA0232, KIF21A, KLHL18, LGALSL, LIFR, LPGAT1, LRP1, LRP12, LRP1B, LRRC49, LRRC8D, LY75, LY75-CD302, MACF1, MADD, MAP1B, MAPK14, MCF2L2, MED12, MED13, MED24, MINDY2, MITF, MRPL16,
MTMR1, MTPN, MYLK, MYO6, NAA15, NANS, NCOA1, NDUFB5, NEK7, NEURL1B, NFASC, NFAT5, NNT, NOVA2, NR3C2, OPALIN, OPCML, OXSR1, PBRM1, PCDH17, PCDHGC3, PDE5A, PDZD2, PI4KA, PIP4K2B,
PKP4, PLCB1, PNN, POLK, POLR1B, PPM1D, PPP1R12A, PPP1R14B, PRDM5, PREP, PRPF40A, PSD3, PTDSS1, PTPRZ1, PURB, RAB4B-EGLN2, RAB6D, RAPGEF4, RB1CC1, RBPJ, RECK, RIOK3, RNF113A, RORB, RPN2,
RYR2, SARS1, SCAF4, SCG3, SCP2, SEC14L5, SEC23IP, SEL1L3, SEPTIN2, SEZ6, SFMBT1, SH3D19, SH3KBP1, SHC1, SIAH1, SLC45A4, SLC4A10, SLC4A7, SMAD4, SMARCE1, SMPD3, SNAI2, SNTB2, SNW1, SNX2,
SNX27, SP4, SPTBN1, ST8SIA2, STRBP, STXBP5, STXBP5L, SYNJ2, SYT5, TAF6, TANC2, TAX1BP1, TBCB, TGS1, THOC2, THRB, TIAL1, TM9SF2, TPR, TRHDE, TSC22D2, TSPAN5, TUBE1, UBAP2L, UBE2Q1,
UCHL1, UHRF2, UNC79, USP15, USP16, USP9X, VANGL2, VPS13C, WDR33, WDR47, XPO6, YTHDF3, YWHAB, ZBTB1, ZBTB18, ZC3H15, ZEB2, ZFAND5, ZHX1, ZMIZ1, ZMYM4, ZMYND11, ZNF280D, ZNF326, ZNF786

Targets supported by HITS-CLIP, PAR-CLIP (5):
ELOVL5, YWHAE, SYNCRIP, AGO2, PUM1

Targets supported by PAR-CLIP (219):
ABHD10, ACTB, AGO1, ANP32E, AP3M1, APEH, APOBEC3B, APP, ARF6, ARFGEF1, ARID1A, ARL6IP1, ARPP19, ASCC2, ASF1B, ATF7IP, ATP2A2, ATXN1L, BET1, BIRC5, BRD2, BRD4, BUB3, C2CD2L, C6orf120,
CALM2, CAPRIN1, CAPZA1, CASP6, CBL, CCDC110, CCDC126, CCDC82, CD164, CDK2, CKAP2, CNN3, COX6B1, COXFA4, CSE1L, CSNK2A3, CTNNB1, CUL2, DCLRE1C, DCP2, DDHD2, DICER1, DLG1, DNAH3, DSC2,
EDRF1, EEA1, EEF2, EIF1AD, EIF2AK2, ELF2, EMG1, EPC2, ERCC3, ETV3, EWSR1, FAM135A, FAM217B, FASTKD5, FAT4, FCRL5, FEM1B, FIBP, FMNL3, FOXC1, FRS2, GAL, GID4, GIGYF1, GNA13,
GTF2A1, H2AX, H4C14, HASPIN, HDLBP, HECTD1, HIPK1, HIRA, HNRNPA0, HNRNPAB, HNRNPF, HNRNPUL2, HYCC2, IARS1, IFI44L, ILF2, IRS2, JCHAIN, KLHL28, KLHL9, KRIT1, LBH, LOC128125822, LONRF1, LRRFIP1,
MAGI3, MAP3K2, MBNL1, MED13L, MFN2, MIER3, MLLT10, MRTFB, MSN, MT-CYB, MT-ND5, MTA3, MTO1, NAP1L1, NCKAP1L, NCOA3, NDUFA12, NDUFA5, NDUFAF4, NDUFS8, NETO2, NFE2L2, NFIA, NFKB1, NONO,
NR4A2, NRBP1, NRXN3, NUF2, NUFIP2, OSTM1, OTUD1, PAN3, PCK2, PCMT1, PHF6, PIK3AP1, PIK3C2A, PIK3R3, PIP4K2A, POLR1D, PPIL4, PPP1CC, PPP2CA, PPP2R5D, PPP4C, PSMB1, PSMC1, PSMC4, PSMD14,
PTBP2, RAB11FIP2, RAB12, RAB6A, RASA1, RASSF3, RASSF8, RB1, RBAK, RBM12, RBM14, RBM27, RECQL5, RFX7, RIF1, RIMS3, RNF20, RPL27, RPP30, RPS17, RRAS2, SAMD1, SEPHS1, SESN1, SETD5,
SETD7, SHMT1, SLC1A2, SLC25A36, SLC39A10, SLC39A3, SMC1A, SMG7, SOCS4, SON, SOS1, SPRYD4, SQOR, SRC, SRSF1, STARD7, STAT3, STIMATE, SUGP2, TAB2, TENT4B, TNRC6C, TRAPPC10, UBE2D1, UBE2E1,
UPF2, USP33, USP38, VLDLR, WDR12, WDR36, WEE1, WNK1, XPO1, YAP1, ZBTB34, ZC3H12C, ZFHX3, ZNF429, ZNF678, ZNF862, ZNF875, ZNF880, ZYG11B

Targets supported by PAR-CLIP, qCLASH (1):
DCBLD2

microRNA: hsa-miR-219a-5p
